Organism: Caenorhabditis elegans
Source: WormBase development annotations

Genes expressed at this stage: WBPaper00040986 (105):
- alr-1 (Homeobox ARX homolog alr-1)
- aptf-4 (Transcription factor aptf-4)
- attf-2 (AT hook Transcription Factor family)
- attf-4 (AT hook-containing protein attf-4)
- B0310.2 (C2H2-type domain-containing protein;Putative zinc finger protein B0310.2)
- C25D7.10 (TPT domain-containing protein)
- C50F7.5 (Basic proline-rich protein)
- cdc-5L (Cell division cycle 5-like protein)
- ceh-21 (Homeobox protein ceh-21)
- ceh-27 (Homeobox domain-containing protein)
- ceh-36 (Homeobox protein ceh-36)
- ceh-41 (Homeobox domain-containing protein)
- ceh-43 (Homeobox domain-containing protein;Homeobox protein ceh-43)
- ceh-6 (Homeobox protein ceh-6)
- cep-1 (Transcription factor cep-1)
- cnd-1 (Neurogenic differentiation factor 1)
- cwn-1 (Protein Wnt-1)
- dhhc-10 (Palmitoyltransferase)
- die-1 (C2H2-type domain-containing protein)
- dpl-1 (Transcription factor dpl-1)
- dpy-31 (Zinc metalloproteinase dpy-31)
- dsl-1 (Delta-like protein dsl-1)
- eef-1A.1 (Elongation factor 1-alpha)
- egl-27 (Egg-laying defective protein 27;GATA-type domain-containing protein)
- egl-5 (Homeobox protein egl-5)
- elt-2 (Transcription factor elt-2)
- elt-6 (Transcription factor elt-6)
- end-1 (GATA-type domain-containing protein)
- eor-1 (C2H2-type domain-containing protein;Zinc finger protein)
- F16B12.6 (DUF7747 domain-containing protein)
- F21D5.9 (C2H2-type domain-containing protein)
- fkh-4 (Forkhead box protein fkh-4)
- gadr-1 (pseudo)
- glp-1 (glp-1/Notch intracellular domain)
- his-72 (Histone H3.3 type 2)
- hlh-1 (Myoblast determination protein 1 homolog)
- hlh-16 (BHLH domain-containing protein)
- hlh-26 (Helix-loop-helix protein 26)
- hlh-3 (Helix-loop-helix protein 3)
- hmg-1.2 (High mobility group protein 1.2)
- hmg-11 (HMG)
- hnd-1 (Hand transcription factor 1)
- hsp-3 (Heat shock 70 kDa protein C)
- irx-1 (Putative iroquois-class homeodomain protein irx-1)
- isw-1 (Chromatin-remodeling complex ATPase chain isw-1)
- lin-1 (ETS domain-containing protein)
- lin-11 (Protein lin-11)
- lin-13 (Zinc finger protein lin-13)
- lin-26 (Transcription factor lin-26)
- lin-32 (Protein lin-32)
- lin-39 (Homeobox protein lin-39)
- lir-2 (C2H2-type domain-containing protein)
- lsy-27 (Zinc finger protein lsy-27)
- mab-5 (Homeobox protein mab-5)
- madf-10 (MADF domain-containing protein)
- mel-28 (Protein mel-28)
- mep-1 (MOG interacting and ectopic P-granules protein 1)
- mir-57 (ncRNA)
- mml-1 (BHLH domain-containing protein;Protein WBSCR14 homolog)
- moe-3 (CCCH-type zinc finger protein moe-3)
- myrf-2 (Myelin regulatory factor homolog 2, N-terminal)
- nfyb-1 (Nuclear transcription factor Y subunit nfyb-1)
- nhr-171 (Nuclear receptor domain-containing protein)
- nhr-2 (Nuclear hormone receptor family member nhr-2)
- nhr-23 (Nuclear hormone receptor family member nhr-23)
- nhr-25 (Nuclear hormone receptor family member nhr-25)
- nhr-49 (NR LBD domain-containing protein;Nuclear hormone receptor family member nhr-49)
- nhr-57 (Nuclear hormone receptor family member nhr-57)
- nhr-68 (NR LBD domain-containing protein;Nuclear hormone receptor family member nhr-68)
- nhr-69 (Nuclear hormone receptor family member nhr-69)
- nhr-79 (Nuclear hormone receptor family member nhr-79;Nuclear receptor domain-containing protein)
- nob-1 (Homeobox protein nob-1)
- pal-1 (Homeobox protein pal-1)
- pax-3 (Paired box protein 3 homolog)
- pbrm-1 (Bromo domain-containing protein;HMG box domain-containing protein)
- pes-1 (Forkhead box protein pes-1)
- pgp-2 (ABC-type xenobiotic transporter)
- pgp-3 (Multidrug resistance protein pgp-3)
- pha-4 (Defective pharyngeal development protein 4)
- pros-1 (Homeobox protein prospero homolog 1)
- R144.3 (C2H2-type domain-containing protein)
- rbm-26 (C3H1-type domain-containing protein;RRM domain-containing protein)
- ref-1 (Regulator of fusion ref-1)
- ref-2 (Zinc finger transcription factor ref-2)
- saeg-2 (Suppressor of activated egl-4 protein 2)
- sdc-2 (Sex determination and dosage compensation protein sdc-2)
- sdz-28 (BTB domain-containing protein)
- sdz-38 (C2H2-type domain-containing protein)
- sea-1 (T-box transcription factor 18)
- skr-8 (Skp1-related protein)
- sma-9 (Transcription factor sma-9)
- sup-37 (C2H2-type domain-containing protein)
- swsn-7 (ARID domain-containing protein;SWI/SNF chromatin remodeling complex subunit swsn-7)
- T22C8.3 (C2H2-type domain-containing protein)
- tbx-11 (Putative T-box protein 11)
- tbx-35 (T-box transcription factor tbx-35)
- tbx-38 (T-box protein 38)
- tbx-8 (T-box transcription factor tbx-8)
- tbx-9 (T-box transcription factor tbx-9)
- tlp-1 (Zinc finger protein tlp-1)
- tps-2 (Alpha,alpha-trehalose-phosphate synthase;Trehalose-6-phosphate phosphatase C-terminal domain-containing protein)
- unc-130 (Forkhead box protein unc-130)
- vab-7 (Homeobox protein vab-7)
- zip-9 (BZIP domain-containing protein)
- ZK185.1 (C2H2-type domain-containing protein;Coiled-coil domain-containing protein 52)

Life stage: 177 min post first-cleavage Ce
The time period encompassing the 177th minute post first cleavage at 20 Centigrade with respect to Sulston's lineage tree.
Identifier: WBls:0000288
Parent terms: is a occurrent; is a C. elegans life stage occurring during gastrulation; part of gastrulating embryo Ce
